GO term: collagen type XI trimer
Species: Mus musculus
Database: Gene Ontology annotations
Description: A collagen heterotrimer containing type XI and type II alpha chains in alpha1(XI) alpha2(XI) alpha1(II) trimers; type XI collagen triple helices associate to form fibrils.
Identifier: GO:0005592
Parent terms: is a fibrillar collagen trimer
Aspect: cellular component
Evidence codes: IEA electronic annotation; ISO sequence orthology; NAS non-traceable author statement; TAS traceable author statement

Genes annotated directly (5):
- Col11a1 (collagen, type XI, alpha 1): part of, NAS PMID:17876790; IEA; ISO
- Col2a1 (collagen, type II, alpha 1): part of, NAS PMID:17876790; IEA
- Col5a2 (collagen, type V, alpha 2): part of, NAS PMID:17876790; TAS PMID:21421911
- Col5a1 (collagen, type V, alpha 1): part of, NAS PMID:17876790; TAS PMID:21421911
- Col11a2 (collagen, type XI, alpha 2): part of, NAS PMID:17876790; TAS PMID:21421911
